# dAMP salvage (GO:0106383)

Organism: Mus musculus
Source: miEAA, GO Annotations indirect mature

microRNAs (2):
mmu-miR-338-5p, mmu-miR-3065-5p
